# regulated exocytosis

Organism: Macaca mulatta
Source: Gene Ontology annotations
Aspect: biological process
Evidence codes: IBA biological aspect of ancestor; IEA electronic annotation

A process of exocytosis in which soluble proteins and other substances are initially stored in secretory vesicles for later release. It is found mainly in cells that are specialized for secreting products such as hormones, neurotransmitters, or digestive enzymes rapidly on demand.

Genes annotated directly (4):
- SYNGR3 (synaptogyrin 3): involved in, IBA; IEA
- RAB11B (RAB11B, member RAS oncogene family): involved in, IEA; IBA
- TMEM79 (transmembrane protein 79): involved in, IBA; IEA
- RAB11FIP2 (RAB11 family interacting protein 2): involved in, IBA; IEA

Genes annotated directly: involved in, IEA (14):
- STEAP2 (STEAP2 metalloreductase)
- RAB10 (RAB10, member RAS oncogene family)
- RAB26 (RAB26, member RAS oncogene family)
- STXBP3 (syntaxin binding protein 3)
- RAB31 (RAB31, member RAS oncogene family)
- MYH10 (myosin heavy chain 10)
- TMED10 (transmembrane p24 trafficking protein 10)
- STXBP1 (syntaxin binding protein 1)
- CRHBP (corticotropin releasing hormone binding protein)
- ABCA12 (ATP binding cassette subfamily A member 12)
- RAB3A (RAB3A, member RAS oncogene family)
- STXBP2 (syntaxin binding protein 2)
- MYH9 (myosin heavy chain 9)
- STX1A (syntaxin 1A)

Genes annotated directly: involved in, IBA (5):
RAB11FIP1, RAB11FIP5, SYNGR1, SYNGR2, SYNGR4

Further genes annotated to more specific terms (69):
ANXA3 CADPS CADPS2 CCL3 CLNK CORO1A CPLX1 CPLX3 CPLX4 DOC2A DOC2B DOC2G EFR3A EQTN FCER1A FCER1G FCGR3 GNAI1 GNAQ GRP KIT MRGPRX2 NAPA NR4A3 OTOF
PLEK PPFIA3 PPP3CB PRRT2 RAB44 RIMS1 RIMS2 RIMS3 RPH3A RPH3AL SCN11A SLC18A2 SNAP23 SNAP25 SNAP29 SNAP47 SNAPIN SNCA STX11 STX19 STX1B STX2 SV2A SYK SYN2
SYT1 SYT11 SYT13 SYT2 SYT4 SYT5 SYT6 SYT7 SYT8 SYT9 TPH1 TSPAN18 UNC13A UNC13B UNC13C VAMP2 VAMP7 VAMP8 ZP4

Identifier: GO:0045055
Synonyms: regulated secretory pathway
Parent terms: is a exocytosis
Child terms with annotated genes: platelet degranulation (5); synaptic vesicle exocytosis (47); calcium-ion regulated exocytosis (22); leukocyte degranulation (21)
